Organism: Rattus norvegicus
Source: Gene Ontology annotations
Aspect: biological process
Evidence codes: IBA biological aspect of ancestor; IEA electronic annotation; ISO sequence orthology; ISS sequence or structural similarity

Genes annotated directly (11):
- Itk (IL2-inducible T-cell kinase): involved in, IBA; ISO
- Ctsh (cathepsin H): involved in, IBA; IEA; ISO
- Tnfrsf21 (TNF receptor superfamily member 21): involved in, ISS; IBA; IEA; ISO
- Cx3cr1 (C-X3-C motif chemokine receptor 1): involved in, ISS; ISO
- Gpr183 (G protein-coupled receptor 183): involved in, ISS; ISO
- Syk (spleen associated tyrosine kinase): involved in, ISS; IBA
- Ifng (interferon gamma): acts upstream of or within, ISO | involved in, IBA
- Cd7 (Cd7 molecule): involved in, IEA
- Bcl10 (BCL10, immune signaling adaptor): involved in, ISS; IBA; IEA; ISO
- Ifnb1 (interferon beta 1): acts upstream of or within, ISO | involved in, IBA
- Rag1 (recombination activating 1): acts upstream of or within, ISO | involved in, IBA

Genes annotated directly: acts upstream of or within, ISO (6):
Clec4d, Jam3, Kcnj8, Nedd4, Trex1, Tsc1

Genes annotated directly: involved in, IEA; ISO (6):
Nfkbiz Tnfrsf11a Rtkn2 Ripk2 Txk Jchain

Genes annotated directly: involved in, IBA (22):
AABR07017745.3 AC097037.1 Bmx Btk ENSRNOG00000063204 ENSRNOG00000064095 ENSRNOG00000064677 ENSRNOG00000065085 ENSRNOG00000067546 Ifna1 Ifna4 Ifna4l1 Ifna5 Ifne Ifnk Il18r1 LOC100362949 LOC120103158 LOC120103159 LOC134482095 LOC134482275 Trav6-2

Genes annotated directly: involved in, ISO (4):
- Ctss (cathepsin S)
- RT1-A2 (RT1 class Ia, locus A2)
- Igkc (Immunoglobulin kappa constant region)
- Ctsl (cathepsin L)

Further genes annotated to more specific terms (171):
AABR07028902.1, AABR07065781.1, AABR07065789.1, AABR07065812.2, AABR07065813.1, Adam17, Aicda, Aire, Bach2, Batf, Bcl3, Bcl6, C1qa, C1qb, C1qc, C1r, C1s, C2, C3, C3ar1, C4a, C4b, C4bpa, C5, Card9,
Ccr6, Cd19, Cd27, Cd40, Cd40lg, Cd46, Cd46l1, Cd70, Cd74, Cd81, Cd8a, Cfb, Cfh, Cr1l, Cr2, Cracr2a, Crp, Csf2rb, Ctsc, Ebag9, Emp2, ENSRNOG00000062820, ENSRNOG00000063341, ENSRNOG00000065040, ENSRNOG00000065406,
ENSRNOG00000066926, ENSRNOG00000067643, ENSRNOG00000067766, ENSRNOG00000069940, ENSRNOG00000070415, ENSRNOG00000070986, Entpd7, Ephb6, Ercc1, Exo1, Exosc3, Exosc6, Fas, Fcer1a, Fcer1g, Fcer2, Fcgr1a, Fcgr2a, Fcgr2b, Fcgr3a, Fcmr, Fcrlb, Foxp3, Gata3, Gfus,
Gzmb, Hmgb1, Hprt1, Hras, Hspd1, Icam1, Igg-2a, Igh-6, Ighl4, Iglc1, Igll1, Il10, Il13ra2, Il17ra, Il18, Il18bp, Il2rb, Il4, Il4r, Il6, Il6r, Il9, Il9r, Inpp5d, Irf4,
Irf7, Jag1, Kdm5d, Klhl6, Lef1, Lig4, LOC102553861, LOC103692741, LOC134481532, Ly9, Lyst, Mef2c, Mill1, Mlh1, Msh2, Msh6, Mtor, Myd88, Myo1g, Nbn, Nfkb2, Notch1, Otud5, Pcyt1a, Phb1,
Pirb, Prdm16, Prf1, Prkcd, Rab27a, Relb, Rftn1, Rnf168, Rnf8, Rora, Rorc, RT1-CE16, RT1-Db1, RT1-DMa, RT1-M3-1, Sanbr, Sema4a, Slamf6, Slfn2, Snap23, Spag6l, Spn, Stat1, Stat3, Stat4,
Stat6, Stx11, Stxbp2, Swap70, Tbx21, Tgfb1, Tlr4, Tmem98, Tnfsf13, Traf3ip2, Traf6, Treml4, Unc13d, Ung, Vamp8, Vegfa, Xrcc4, Zbtb46, Zp2, Zp3, Zp3r

GO term: adaptive immune response
An immune response mediated by cells expressing specific receptors for antigens produced through a somatic diversification process, and allowing for an enhanced secondary response to subsequent exposures to the same antigen (immunological memory).
Identifier: GO:0002250
Synonyms: acquired immune response; immune memory response
Parent terms: is a immune response
Child terms with annotated genes: adaptive immune response based on somatic recombination of immune receptors built from immunoglobulin superfamily domains (177); adaptive immune memory response (3); primary adaptive immune response (1)
